Compound: Trinitrotoluene
Species: Homo sapiens
Database: DSigDB
Evidence: text mining of abstracts

Genes named with it (8):
- ACOX2 (acyl-CoA oxidase 2): PMID 21389191, 22538236, 21683708, 22977240, 20849123, 20849123
- IL6 (interleukin 6): PMID 22681487, 22798251, 20610232, 24707455, 20431482, 23660125
- PITX1 (paired like homeodomain 1): PMID 20298685, 24707455, 23051820, 24434304, 22572051
- PLA2G15 (phospholipase A2 group XV): PMID 21742093, 20569707, 21441393, 22044675, 21503121, 21963214
- PMP2 (peripheral myelin protein 2): PMID 20350516, 20350516, 21616640, 24927776, 24927776, 20605699
- TNF (tumor necrosis factor): PMID 21092272, 20610232, 20610232, 20431482, 22609894, 23660125
- TNNT1 (troponin T1, slow skeletal type): PMID 21333522, 24196713, 20203361, 24448217, 24874678, 22935379
- TPM1 (tropomyosin 1): PMID 19900412, 20529660, 23273262, 22189912, 23700265, 22713569
